Organism: Homo sapiens
Source: Harmonizome dataset DisGeNET Gene-Disease Associations
Set type: disease
Association: gene-disease associations curated from genetic association studies
Measurement: genetic association by data aggregation from genome-wide association and other genetic association studies

Genes (31):
- ATP2A2 (ATPase sarcoplasmic/endoplasmic reticulum Ca2+ transporting 2)
- CARD14 (caspase recruitment domain family member 14)
- CLDN1 (claudin 1)
- CYP4F22 (cytochrome P450 family 4 subfamily F member 22)
- DNASE1L2 (deoxyribonuclease 1 like 2)
- DNASE2 (deoxyribonuclease 2, lysosomal)
- DSP (desmoplakin)
- ENO1 (enolase 1)
- FLG2 (filaggrin 2)
- ID4 (inhibitor of DNA binding 4)
- IL17A (interleukin 17A)
- IL23A (interleukin 23 subunit alpha)
- IL36RN (interleukin 36 receptor antagonist)
- KRT14 (keratin 14)
- LCN2 (lipocalin 2)
- LORICRIN (loricrin cornified envelope precursor protein)
- MBTPS2 (membrane bound transcription factor peptidase, site 2)
- MVD (mevalonate diphosphate decarboxylase)
- MVK (mevalonate kinase)
- NIPAL4 (NIPA like domain containing 4)
- NLRP1 (NLR family pyrin domain containing 1)
- NSDHL (NAD(P) dependent 3-beta-hydroxysteroid dehydrogenase NSDHL)
- PMVK (phosphomevalonate kinase)
- POMP (proteasome maturation protein)
- RHBDF2 (rhomboid 5 homolog 2)
- SPINK5 (serine peptidase inhibitor Kazal type 5)
- SUV39H2 (SUV39H2 histone lysine methyltransferase)
- TGM1 (transglutaminase 1)
- TNC (tenascin C)
- TREX2 (three prime repair exonuclease 2)
- TRPV3 (transient receptor potential cation channel subfamily V member 3)

Gene set: Parakeratosis
Abnormal formation of the keratinocytes of the epidermis characterized by persistence of nuclei, incomplete formation of keratin, and moistness and swelling of the keratinocytes. (Human Phenotype Ontology, HP_0001036)
Link: https://www.disgenet.org/browser/0/1/0/C0030436
